Organism: Homo sapiens
Source: Probes & Drugs

Targets (5):
- PDE7A (phosphodiesterase 7A): biochemical pActivity 5.32
- PDE1B (phosphodiesterase 1B): biochemical pActivity 5.89
- PDE5A (phosphodiesterase 5A): biochemical pActivity 5.4
- PDE10A (phosphodiesterase 10A): biochemical pActivity 5.14
- PDE9A (phosphodiesterase 9A): biochemical pActivity 8.06

Compound: PDE9-IN-1
